Organism: Mus musculus
Source: miEAA, miRBase Seed family mature

microRNAs (5):
- mmu-miR-125a-5p
- mmu-miR-125b-5p
- mmu-miR-351-5p
- mmu-miR-6367
- mmu-miR-6394

microRNA set: CCCUGAG
